Organism: Homo sapiens
Source: miEAA, miRPathDB GO Biological process mature

microRNAs (6):
- hsa-miR-125a-5p
- hsa-miR-200b-3p
- hsa-miR-200c-3p
- hsa-miR-22-3p
- hsa-miR-429
- hsa-miR-630

microRNA set: positive regulation of phospholipase activity
